cytoskeletal adaptor activity
Nakaseomyces glabratus CBS 138, Gene Ontology annotations

The binding activity of a protein that brings together a cytoskeletal protein (either a microtubule or actin filament, spindle pole body, or protein directly bound to them) and one or more other molecules, permitting them to function in a coordinated way.

Identifier: GO:0008093
Parent terms: is a protein-macromolecule adaptor activity
Child terms with annotated genes: cytoskeletal protein-membrane anchor activity (2); spindle pole body anchor activity (1)
Aspect: molecular function
Evidence codes: IEA electronic annotation

Genes annotated directly (1):
- CAGL0H09438g: enables, IEA

Further genes annotated to more specific terms (3):
- CAGL0F05885g
- CAGL0G07359g
- CAGL0I02750g
